Organism: Mus musculus
Source: miEAA, miRTarBase mature

microRNAs (8):
mmu-miR-344e-3p, mmu-miR-26a-5p, mmu-miR-20a-5p, mmu-miR-132-3p, mmu-miR-590-3p, mmu-miR-344d-3p, mmu-miR-17-5p, mmu-miR-410-3p

microRNA set: Ep300
